# skewed

Organism: Homo sapiens
Source: Harmonizome dataset GeneRIF Biological Term Annotations
Set type: biological term
Association: gene-biological term associations from literature-supported statements describing functions of genes
Measurement: association by literature curation

Genes (35):
LGALS1, F8, FRMD7, IL6, TRPV6, BRCA2, BRCA1, ABCA4, AHR, CCR7, MTM1, GATA1, AR, SLC30A8, FCGR2A, PHF6, CCL4, PRPS1, GCH1, FOXP3, DLL4, NLRP3, VEGFA, FMR1, OFD1,
CYBB, CD40LG, IL10, PIK3CD, TBX21, ABCD1, APP, TGFB1, CD177, VIPR2
